Organism: Sus scrofa
Source: TISSUES (Jensen lab), experiments channel; confidence from 1 to 5 (part 2 of 3)
Aspect: BrendaTissueOBO

Genes annotated directly: confidence 1, Array, continued:
C1D, C1GALT1, C1H15orf61, C1orf112, C1orf131, C1orf210, C1orf53, C1orf56, C1orf74, C1QL3, C1QTNF3, C1QTNF7, C1RL, C2, C20orf194, C20orf27, C2CD2, C2CD3, C2CD5, C2orf72, C2orf73, C2orf76, C2orf88, C3, C3H2orf42,
C3orf18, C4A, C4H8orf33, C4orf46, C5AR2, C5H22orf23, C5orf15, C5orf30, C6H19orf18, C6H19orf33, C6H1orf174, C6orf62, C6orf89, C7, C7orf25, C7orf50, C8G, C8orf37, C8orf82, C9orf131, C9orf152, C9orf72, CA10, CA11, CA12,
CA2, CA5B, CA9, CAB39L, CABCOCO1, CABLES2, CACHD1, CACNA1D, CACNA1E, CACNA1G, CACNA1I, CACNB1, CACNB2, CACNB3, CACNG1, CACNG4, CACNG6, CACNG8, CADM1, CADM2, CADM3, CADM4, CALCR, CALCRL, CALHM2,
CALY, CAMK1, CAMK1D, CAMK2N1, CAMKK1, CAMSAP1, CAMSAP2, CAMTA2, CAND1, CAND2, CAPG, CAPN6, CAPN7, CAPRIN2, CARD10, CARD14, CARD19, CARF, CARM1, CARMIL1, CARNMT1, CARS2, CASC3, CASD1, CASP10,
CASP3, CASP8AP2, CASP9, CASQ2, CASR, CASS4, CASZ1, CATSPER2, CAV2, CAVIN4, CBFA2T3, CBLN4, CBX4, CBX5, CBX8, CBY2, CC2D1B, CC2D2A, CCAR2, CCBE1, CCDC102A, CCDC107, CCDC12, CCDC120, CCDC127,
CCDC137, CCDC14, CCDC149, CCDC170, CCDC177, CCDC185, CCDC188, CCDC22, CCDC24, CCDC33, CCDC39, CCDC47, CCDC59, CCDC60, CCDC61, CCDC66, CCDC69, CCDC71, CCDC74B, CCDC82, CCDC88A, CCDC88C, CCDC9, CCDC90B, CCDC92,
CCDC93, CCDC97, CCHCR1, CCL17, CCL2, CCL24, CCL4, CCL5, CCM2, CCN1, CCN2, CCN3, CCN4, CCN5, CCNB1, CCNB2, CCNC, CCNDBP1, CCNG2, CCNJ, CCNK, CCNQ, CCNT1, CCNYL1, CCR10,
CCRL2, CCSAP, CCT6A, CCT8L2, CD14, CD1D, CD2, CD200R1, CD22, CD247, CD248, CD2BP2, CD300LG, CD34, CD37, CD3D, CD3E, CD3G, CD44, CD48, CD53, CD58, CD63, CD69, CD72,
CD79A, CD79B, CD83, CD84, CD86, CD8A, CD93, CD99L2, CDAN1, CDC123, CDC14A, CDC20, CDC25A, CDC25B, CDC26, CDC34, CDC37L1, CDC40, CDC42BPA, CDC42BPB, CDC42EP4, CDC7, CDCA4, CDCA7, CDCA7L,
CDCP1, CDH11, CDH16, CDH22, CDH23, CDH6, CDIP1, CDK1, CDK10, CDK11, CDK12, CDK13, CDK14, CDK18, CDK2, CDK20, CDK2AP1, CDK3, CDK5R1, CDK5RAP2, CDK5RAP3, CDK6, CDK7, CDK8, CDKAL1,
CDKL5, CDKN2A, CDKN2AIP, CDKN2C, CDKN3, CDNF, CDON, CDPF1, CDR2L, CDYL, CEACAM16, CEACAM19, CEBPA, CEBPG, CECR2, CELA1, CELA2, CELF1, CELF6, CELSR3, CENPA, CENPC, CENPI, CENPK, CENPM,
CENPV, CENPW, CEP104, CEP131, CEP164, CEP170B, CEP192, CEP20, CEP295, CEP350, CEP41, CEP43, CEP68, CEP76, CEP85L, CEP89, CEP95, CERS5, CERS6, CFAP157, CFAP20, CFAP58, CFAP65, CFAP70, CFAP73,
CFAP97, CFI, CFP, CGNL1, CGREF1, CGRRF1, CH25H, CHAC1, CHAD, CHADL, CHCHD4, CHCHD5, CHD1, CHD1L, CHD2, CHD4, CHD6, CHD7, CHDH, CHEK1, CHFR, CHGA, CHI3L1, CHIC1, CHL1,
CHM, CHMP1A, CHMP2A, CHMP4C, CHMP6, CHN2, CHODL, CHORDC1, CHPF, CHRD, CHRDL2, CHRNA1, CHRNA7, CHRNA9, CHRNB1, CHST11, CHST12, CHST15, CHST2, CHST7, CHSY1, CHUK, CIAO1, CIAPIN1, CIB1,
CIC, CIDEA, CIDEB, CIDEC, CIITA, CINP, CISD3, CISH, CITED4, CIZ1, CKAP2, CKAP2L, CLASP2, CLASRP, CLC, CLCA2, CLCC1, CLCF1, CLCN1, CLCN5, CLCN6, CLDN10, CLDN11, CLDN14, CLDN18,
CLDN23, CLDN3, CLDN5, CLDN7, CLEC11A, CLEC14A, CLEC16A, CLEC19A, CLEC2D, CLEC3B, CLEC7A, CLIC2, CLIP2, CLIP3, CLK1, CLK3, CLMB, CLMN, CLMP, CLN5, CLN6, CLN8, CLNS1A, CLPB, CLPTM1L,
CLU, CLUH, CLYBL, CMAS, CMKLR1, CMKLR2, CMTM5, CMTM6, CMTM7, CMTR1, CMTR2, CNDP1, CNIH1, CNIH3, CNKSR1, CNKSR3, CNNM2, CNNM3, CNNM4, CNOT3, CNOT4, CNP, CNPY2, CNPY3, CNRIP1,
CNST, CNTFR, CNTLN, CNTN1, CNTN4, CNTNAP1, CNTNAP5, CNTROB, COA4, COG1, COG2, COG4, COG5, COG6, COG7, COG8, COL12A1, COL13A1, COL15A1, COL17A1, COL21A1, COL22A1, COL26A1, COL4A1, COL4A2,
COL4A4, COL4A5, COL4A6, COL8A2, COL9A2, COLEC10, COLGALT2, COMMD1, COMMD2, COMMD3, COMMD4, COMMD6, COMMD8, COMTD1, COP1, COPB2, COPS7A, COPS8, COPS9, COQ10B, COQ5, CORO1A, CORO2B, COX10, COX15,
COX18, COXFA4L2, CP, CPA1, CPEB1, CPEB3, CPED1, CPLANE1, CPLX1, CPN1, CPOX, CPPED1, CPSF2, CPSF4, CPSF6, CPT2, CPVL, CPXM1, CRACD, CRACDL, CRACR2A, CRADD, CRAMP1, CRB2, CREB1,
CREB3, CREB3L4, CREBZF, CRELD2, CREM, CRHR1, CRISPLD1, CRLF1, CRLF3, CRLS1, CROT, CRTAC1, CRTAP, CRTC2, CRTC3, CRYBB3, CRYL1, CRYM, CRYZ, CRYZL1, CSDC2, CSF1, CSF2, CSF2RB, CSF3,
CSF3R, CSGALNACT1, CSGALNACT2, CSK, CSKMT, CSMD1, CSNK1G1, CSNK1G2, CSPG4, CSPP1, CSRNP1, CSRNP3, CSTA, CSTF3, CTBP2, CTCFL, CTDP1, CTF1, CTNNA2, CTNNBIP1, CTNNBL1, CTNND2, CTNS, CTPS2, CTRB2,
CTRL, CTSO, CTSS, CTTNBP2, CUEDC1, CUL2, CUL4B, CUL5, CUL7, CUX1, CUX2, CWC22, CWC25, CWF19L1, CWF19L2, CWH43, CXADR, CXCL16, CXCR4, CXorf38, CXXC1, CXXC5, CYB561D1, CYB5A, CYB5D2,
CYB5R3, CYBC1, CYFIP2, CYP11A1, CYP21A1, CYP27A1, CYP2B6B, CYP2D6, CYP2J34, CYP2U1, CYP2W1, CYP39A1, CYP3A22, CYP4A24, CYP4B1, CYP4V2, CYP51A1, CYP7B1, CYRIA, CYRIB, CYTH4, DAB1, DAB2IP, DACH1, DACT1,
DACT2, DAGLA, DALRD3, DAP3, DARS1, DARS2, DAZAP1, DBH, DBNDD1, DBNL, DBP, DBT, DCAF1, DCAF10, DCAF11, DCAF12, DCAF13, DCAF17, DCAF8, DCAKD, DCBLD1, DCHS1, DCLK2, DCLRE1A, DCLRE1B,
DCP1B, DCPS, DCT, DCTD, DCTN2, DCTN3, DCTN6, DCUN1D4, DCUN1D5, DCX, DDAH1, DDHD1, DDHD2, DDIT4L, DDN, DDRGK1, DDX1, DDX10, DDX18, DDX20, DDX21, DDX23, DDX24, DDX28, DDX31,
DDX42, DDX47, DDX50, DDX52, DDX54, DDX55, DDX56, DDX60, DECR2, DEFB1, DEGS2, DELE1, DENND10, DENND1A, DENND2A, DENND2B, DENND2C, DENND2D, DENND4A, DENND4B, DENND4C, DENND6A, DENR, DEPDC5, DERL3,
DESI1, DET1, DFFA, DFFB, DGAT1, DGKA, DGKD, DGKE, DGKH, DGKQ, DGKZ, DGUOK, DHCR7, DHDDS, DHFR, DHRS1, DHRS13, DHRS4, DHRS7, DHRS7C, DHRS9, DHTKD1, DHX16, DHX29, DHX30,
DHX32, DHX35, DHX37, DHX40, DHX57, DHX58, DHX8, DIABLO, DIAPH3, DIO2, DIO3, DIP2B, DIPK1A, DIPK1B, DIPK1C, DIPK2A, DIPK2B, DIS3L, DIS3L2, DISP2, DISP3, DIXDC1, DLC1, DLD, DLEU7,
DLG2, DLGAP2, DLK2, DLL1, DLL4, DLX1, DMAP1, DMRT1, DMRTA2, DMRTB1, DMTF1, DMXL1, DMXL2, DNAAF5, DNAAF8, DNAH9, DNAJA1, DNAJA3, DNAJB12, DNAJB3, DNAJB4, DNAJB9, DNAJC13, DNAJC14, DNAJC15,
DNAJC16, DNAJC17, DNAJC18, DNAJC2, DNAJC21, DNAJC27, DNAJC7, DNAL4, DNASE1L3, DNHD1, DNM1, DNM3, DNMBP, DNMT3B, DNPEP, DNTTIP1, DNTTIP2, DOCK1, DOCK11, DOCK4, DOCK5, DOCK7, DOCK8, DOCK9, DOK1,
DOK5, DOK7, DOLK, DOLPP1, DONSON, DOP1A, DOP1B, DPAGT1, DPEP1, DPF1, DPF2, DPF3, DPH5, DPM2, DPP10, DPP3, DPP4, DPP6, DPP8, DPP9, DPY19L3, DPYD, DRAM2, DRAXIN, DRD2,
DRG1, DSE, DSG2, DSPP, DST, DSTYK, DTL, DTNB, DTNBP1, DTWD1, DTX1, DTX3, DUOX2, DUS1L, DUSP10, DUSP11, DUSP12, DUSP13B, DUSP16, DUSP19, DUSP2, DUSP26, DUSP28, DVL1, DYM,
DYNC1I2, DYNC1LI1, DYNC2H1, DYNC2I1, DYNC2I2, DYRK1B, DYRK2, DYRK3, DYSF, DZANK1, DZIP1, E2F1, E2F4, E2F6, E4F1, EAPP, EBAG9, EBF2, EBNA1BP2, EBP, ECD, ECE1, ECHDC3, ECHS1, ECRG4,
EDA, EDAR, EDARADD, EDC3, EDC4, EDDM3B, EDEM2, EDEM3, EDNRA, EDRF1, EED, EEF1AKMT3, EEF1E1, EEF2, EEF2K, EEF2KMT, EEIG2, EFCAB14, EFCAB7, EFHD1, EFL1, EFNA1, EFNA3, EFNA4, EFNA5,
EFNB2, EFR3B, EFS, EFTUD2, EGF, EGFL7, EGLN2, EHBP1, EHF, EHMT2, EID1, EIF1AD, EIF1B, EIF2AK1, EIF2AK2, EIF2AK3, EIF2B2, EIF2B3, EIF2B5, EIF2D, EIF2S1, EIF3D, EIF3M, EIF4E2, EIF4ENIF1,
EIF5B, EIPR1, ELAC1, ELF4, ELL, ELL2, ELMOD3, ELOVL1, ELP1, ELP2, EMC1, EMC10, EMC2, EMC3, EMC8, EMC9, EMCN, EME1, EMID1, EMILIN1, EMILIN2, EMILIN3, EML2, EML3, EML4,
EMX1, EMX2, ENDOD1, ENDOG, ENDOV, ENG, ENGASE, ENHO, ENO4, ENOPH1, ENOSF1, ENOX2, ENPP4, ENTPD4, ENTPD5, ENTPD7, ENTR1, ENTREP2, ENTREP3, EOGT, EP300, EP400, EPB41L3, EPB41L4B, EPC2,
EPDR1, EPG5, EPHA1, EPHA2, EPHA5, EPHA7, EPHA8, EPHB2, EPHB4, EPHX2, EPHX3, EPN3, EPS8L1, ERBB2, ERBB3, ERCC6L2, ERCC8, EREG, ERFE, ERG, ERGIC1, ERGIC3, ERH, ERI2, ERI3,
ERICH3, ERLEC1, ERMAP, ERMARD, ERMP1, ERN1, ERO1B, ERP29, ESCO1, ESF1, ESPNL, ESRRB, ESRRG, ESS2, ESYT1, ETFB, ETFRF1, ETHE1, ETS2, ETV1, ETV3, EVC, EVI2B, EVI5, EVI5L,
EVL, EVPL, EXD2, EXD3, EXO5, EXOC5, EXOC7, EXOG, EXOSC1, EXOSC10, EXOSC2, EXOSC4, EXOSC6, EXOSC8, EXT1, EYA2, EZH1, F10, F12, F13A1, F1RF63_PIG, F1RHG2_PIG, F1RI37_PIG, F1RIK6_PIG, F1RJS7_PIG,
F1RN91_PIG, F1RXJ3_PIG, F1RXJ8_PIG, F1RYH2_PIG, F1S6W1_PIG, F1S7L1_PIG, F1S975_PIG, F1SCQ0_PIG, F1SSN1_PIG, F1SUX2_PIG, F2RL2, FAABTP, FAH, FAIM2, FAM110B, FAM114A1, FAM114A2, FAM117A, FAM117B, FAM120B, FAM131C, FAM135A, FAM13A, FAM149A, FAM149B1,
FAM170B, FAM171A2, FAM171B, FAM174B, FAM177B, FAM178B, FAM181B, FAM185A, FAM193A, FAM199X, FAM204A, FAM20A, FAM20C, FAM217B, FAM221B, FAM234A, FAM234B, FAM3A, FAM43A, FAM53C, FAM78A, FAM78B, FAM81A, FAM89A, FAM8A1,
FANCG, FANK1, FAP, FAR1, FARP1, FASTK, FASTKD3, FASTKD4, FAT2, FAT3, FAXDC2, FBH1, FBLL1, FBLN5, FBLN7, FBP1, FBP2, FBRSL1, FBXL18, FBXL4, FBXL6, FBXO17, FBXO22, FBXO3, FBXO30,
FBXO31, FBXO33, FBXO39, FBXO40, FBXO42, FBXO6, FBXO7, FBXO9, FBXW11, FCAMR, FCER1A, FCF1, FCGBP, FCHO2, FCHSD2, FCN1, FCRLA, FCSK, FDPS, FDXR, FECH, FEM1C, FEN1, FERMT1, FEZ1,
FEZ2, FFAR4, FGD1, FGD3, FGD5, FGD6, FGF13, FGF2, FGF21, FGF23, FGF6, FGF8, FGFR1, FGFR1OP2, FGFR3, FGGY, FGR, FHDC1, FHIP1B, FHIP2B, FHL2, FHOD3, FIBIN, FIG4, FIGLA,
FIGN, FILIP1, FILIP1L, FIS1, FITM1, FITM2, FJX1, FKBP14, FKBP15, FKBP1B, FKBP3, FKBP4, FKBP5, FKBP7, FKBPL, FLAD1, FLOT2, FLRT2, FLT1, FLT3, FLVCR1, FLYWCH1, FMN2, FMO1, FNBP1L,
FNDC3A, FNDC4, FNDC5, FNTB, FOS, FOXA1, FOXA2, FOXA3, FOXB1, FOXD4, FOXE1, FOXE3, FOXF2, FOXI1, FOXI2, FOXJ1, FOXL1, FOXM1, FOXN2, FOXN4, FOXO4, FOXP2, FOXP3, FOXP4, FOXQ1,
FOXRED2, FPGS, FREM2, FRG1, FRMD1, FRMD3, FRMD4A, FRMD4B, FRMD8, FRMPD1, FRMPD2, FRRS1, FSCN1, FSCN2, FSD1L, FST, FTH1, FTSJ1, FUBP3, FUCA1, FUCA2, FUNDC1, FUOM, FUT1, FUT2,
FUT8, FUT9, FXN, FXR2, FXYD2, FXYD5, FYB1, FYRD1, FZD10, FZD5, FZD6, G2E3, G6PC3, GAA, GAB2, GAB3, GADD45B, GADD45G, GAL3ST1, GALE, GALK1, GALK2, GALM, GALNS, GALNT1,
GALNT10, GALNT11, GALNT16, GALNT18, GALNT2, GALNT3, GALNT5, GALNT7, GALNT9, GALP, GALT, GANC, GAPVD1, GAREM1, GAREM2, GARIN1A, GARIN5A, GARRE1, GARS1, GART, GAS2L3, GAS6, GAS7, GASK1A, GAST,
GATA2, GATA3, GATA5, GATAD1, GATB, GATC, GATM, GBA2, GBE1, GCC1, GCKR, GCLC, GCLM, GCN1, GDAP1L1, GDAP2, GDF11, GDF9, GDPD2, GDPD5, GEM, GEMIN2, GEMIN5, GET1, GFAP,
GFER, GFI1B, GFM1, GFOD1, GFRA4, GGA1, GGA2, GGA3, GGACT, GGCX, GGNBP2, GGPS1, GGT5, GGT7, GGTA1, GHR, GHRHR, GIGYF1, GIGYF2, GIMAP6, GINM1, GIT1, GIT2, GJD4, GK,
GK5, GLA, GLCCI1, GLCE, GLI1, GLI2, GLIPR1, GLMN, GLMP, GLRX3, GLT8D2, GLTPD2, GLYR1, GM2A, GMCL1, GMDS, GMNN, GMPPA, GMPR, GMPR2, GMPS, GNA14, GNAZ, GNB1L, GNG13,
GNG14, GNL1, GNL2, GNL3, GNL3L, GNLY, GNPAT, GNPDA2, GNPTAB, GNPTG, GNRHR2, GOLGA1, GOLGA2, GOLGA3, GOLGA4, GOLGB1, GOLM1, GOLM2, GOLT1B, GON4L, GON7, GOPC, GORAB, GORASP1, GP2,
GPAA1, GPAM, GPAT3, GPATCH1, GPATCH2, GPATCH2L, GPATCH4, GPBP1L1, GPC3, GPC4, GPD1L, GPD2, GPER1, GPHN, GPN1, GPR108, GPR153, GPR155, GPR173, GPR176, GPR180, GPR183, GPR37L1, GPR68, GPR83,
GPR87, GPRASP3, GPRC5B, GPRC5C, GPRIN1, GPS2, GPSM3, GPT, GPT2, GPX7, GPX8, GRAMD1A, GRAMD1B, GRAMD2A, GRAMD4, GRAP2, GRB10, GRB14, GRB7, GREB1L, GRHL2, GRHPR, GRIA1, GRIA4, GRIK3,
GRIK5, GRIN2A, GRIN2C, GRIN3A, GRIP2, GRIPAP1, GRK4, GRK5, GRK7, GRM7, GRP, GRSF1, GRTP1, GSDMD, GSE1, GSG1L, GSK3A, GSKIP, GSPT2, GSR, GSS, GSTCD, GSTK1, GSTO1, GSTZ1,
GTF2A1, GTF2B, GTF2E2, GTF2H3, GTF2IRD1, GTF3A, GTF3C1, GTF3C3, GTF3C4, GTF3C5, GTF3C6, GTPBP1, GTPBP10, GTPBP2, GTPBP4, GUCA2B, GUCD1, GUCY1A1, GUCY1B1, GUCY2D, GUF1, GULP1, GUSB, GXYLT2, GZMB,
GZMM, H2AC1, HABP4, HACL1, HAMP, HAND1, HAND2, HAS1, HAS2, HAT1, HAUS6, HAUS7, HAVCR1, HAX1, HBM, HBS1L, HCFC1R1, HCFC2, HCLS1, HCN3, HCRT, HDAC11, HDAC2, HDAC4, HDAC5,
HDAC6, HDDC2, HDGFL1, HEATR1, HEATR5A, HEATR5B, HEATR6, HEBP1, HECA, HECTD3, HECTD4, HELB, HELLS, HELZ, HEMK1, HENMT1, HEPACAM2, HERC1, HES3, HES6, HEXA, HEXD, HEXIM1, HEXIM2, HEY2,
HEYL, HHAT, HHATL, HHEX, HHIP, HHIPL1, HIBCH, HIC2, HINT3, HIP1R, HIPK3, HIPK4, HIRIP3, HIVEP1, HIVEP2, HJV, HK1, HLCS, HLF, HLTF, HLX, HM13, HMBS, HMCES, HMCN2,
HMG20A, HMGA2, HMGCL, HMGN3, HMGXB3, HMGXB4, HMOX1, HMOX2, HMX1, HMX2, HMX3, HNF1A, HNF1B, HNF4A, HNMT, HNRNPAB, HNRNPD, HNRNPH3, HNRNPLL, HOXA13, HOXA2, HOXA3, HOXA4, HOXB1, HOXB2,
HOXB3, HOXB4, HOXB5, HOXB6, HOXB8, HOXB9, HOXC13, HOXD1, HOXD3, HOXD4, HOXD8, HP, HPD, HPS1, HPS3, HPS5, HRC, HRH1, HRH4, HS1BP3, HS2ST1, HS3ST3A1, HS6ST2, HS6ST3, HSD11B1,
HSD11B1L, HSD11B2, HSD17B1, HSD3B1, HSDL1, HSDL2, HSF1, HSF2, HSF2BP, HSF4, HSPA12A, HSPA12B, HSPA13, HSPA14, HSPB9, HSPBAP1, HSPBP1, HSPH1, HTR2A, HTR3A, HTRA3, HTT, HUS1, HVCN1, HYAL1,
HYCC1, HYCC2, HYI, HYOU1, HYPK, I3L7K4_PIG, I3L9Z6_PIG, I3LA07_PIG, I3LAX9_PIG, I3LKY7_PIG, I3LLG5_PIG, I3LM43_PIG, I3LN83_PIG, I3LND9_PIG, I3LQ36_PIG, IAH1, IARS2, IBTK, ICA1L, ICE1, ICE2, ICMT, ID1, ID4, IER3IP1,
IFFO1, IFFO2, IFI35, IFI44, IFIT2, IFNA1, IFRD2, IFT122, IFT172, IFT22, IFT38, IFT43, IFT52, IFT88, IGDCC4, IGF2BP1, IGF2BP2, IGF2BP3, IGF2R, IGFALS, IGFBP2, IGSF1, IGSF10, IGSF11, IGSF21,
IGSF8, IGSF9, IGSF9B, IHH, IKBIP, IKBKB, IKBKE, IKBKG, IKZF4, IKZF5, IL10RA, IL11RA, IL12A, IL15RA, IL17F, IL17RC, IL17RD, IL18BP, IL18R1, IL1R1, IL20RA, IL21R, IL22RA1, IL25, IL2RG,
IL34, IL36R, IL4R, ILDR1, ILDR2, ILF3, ILKAP, IMMP2L, IMMT, IMP3, IMP4, IMPA1, INA, INF2, ING1, ING2, ING3, ING4, INHBA, INIP, INKA2, INMT, INO80, INO80C, INO80E,
INPP1, INPP4B, INPP5B, INPP5D, INPP5F, INPP5J, INPP5K, INPPL1, INS, INSIG1, INSYN2A, INTS1, INTS11, INTS14, INTS2, INTS3, INTS4, INTS5, INTS6, INTS6L, INTS7, INTS8, INTS9, IP6K1, IPO11,
IPO4, IPO8, IPO9, IQCE, IQSEC1, IQSEC3, IRAK2, IRAK4, IRF2, IRF2BP1, IRF6, IRF9, IRGQ, IRS1, IRX3, ISG12(A), ISG20L2, ISLR, ISM1, ISM2, ISOC2, ISX, ITFG2, ITGA11, ITGA2,
ITGA2B, ITGA6, ITGA8, ITGB1BP1, ITGB1BP2, ITGB2, ITGB3, ITGB4, ITGB5, ITGBL1, ITIH2, ITIH4, ITM2A, ITPK1, ITPKC, ITPR3, ITSN1, IYD, IZUMO1, IZUMO1R, IZUMO2, JADE1, JADE2, JADE3, JAG1,
JAG2, JAK2, JAM2, JAM3, JAML, JARID2, JCAD, JCHAIN, JMJD6, JMJD7, JMJD8, JMY, JPH2, JPH4, JUNB, K7GKB8_PIG, K7GRN6_PIG, K7GSB8_PIG, KANSL2, KANSL3, KASH5, KAT14, KAT2A, KAT8, KATNA1,
KATNAL1, KATNB1, KATNIP, KAZALD1, KBTBD3, KBTBD7, KCNA1, KCNA3, KCNB1, KCNC2, KCNC3, KCNC4, KCND2, KCND3, KCNE1, KCNE5, KCNG1, KCNG2, KCNG4, KCNH2, KCNIP2, KCNJ11, KCNJ14, KCNJ15, KCNJ3,
KCNK1, KCNK10, KCNK15, KCNK17, KCNN3, KCNN4, KCNQ4, KCP, KCTD10, KCTD11, KCTD12, KCTD17, KCTD2, KCTD20, KCTD3, KCTD5, KCTD7, KDELR1, KDM1B, KDM3A, KDM4A, KDM4C, KDM5A, KDM5B, KDM6B,
KDM7A, KDM8, KDR, KHDC4, KHDRBS3, KHK, KHNYN, KIAA0408, KIAA0513, KIAA0754, KIAA0930, KIAA1549, KIAA1671, KIAA2012, KIAA2013, KIF11, KIF14, KIF16B, KIF17, KIF1C, KIF21A, KIF21B, KIF24, KIF3B, KIF3C,
KIF7, KIFAP3, KIFC1, KIFC3, KIRREL3, KISS1, KIZ, KLF1, KLF7, KLF8, KLF9, KLHDC10, KLHDC2, KLHDC4, KLHDC7A, KLHDC7B, KLHDC8A, KLHDC9, KLHL1, KLHL12, KLHL13, KLHL14, KLHL18, KLHL2, KLHL20,
KLHL21, KLHL23, KLHL29, KLHL33, KLHL35, KLHL38, KLHL40, KLHL5, KLK1, KMO, KMT2B, KMT2D, KMT5A, KNDC1, KPNA7, KPTN, KRAS, KRT10, KRT18, KRT25, KRT32, KRT72, KRT75, KRT8, KRT82,
KRTCAP3, KSR1, KTI12, KTN1, L3MBTL2, LACC1, LACTB2, LAGE3, LAMA3, LAMC3, LAMP1, LAMTOR1, LAMTOR2, LAMTOR4, LANCL1, LAPTM5, LARP4, LARS2, LAS1L, LATS1, LBP, LCAT, LCK, LCN15, LCN6,
LCORL, LCP1, LDAH, LDB2, LDHD, LDLRAD1, LDLRAD2, LDLRAD3, LDLRAD4, LEF1, LEMD2, LEMD3, LEO1, LEPROTL1, LETM1, LETM2, LGI1, LGI3, LGI4, LHB-2, LHFPL1, LHFPL4, LHFPL7, LHPP, LHX2,
LHX4, LHX6, LHX8, LIAS, LIF, LIFR, LIG3, LIG4, LIMD2, LIMK1, LIMK2, LIN37, LIN52, LIN54, LIN7B, LINGO1, LIPA, LIPE, LIPG, LIPH, LIPM, LIPT2, LITAF, LLPH, LMBR1,
LMBR1L, LMBRD1, LMCD1, LMF1, LMF2, LMNB2, LMO4-2, LMTK1, LMTK2, LMX1A, LMX1B, LNPEP, LNPK, LNX1, LNX2, LOC100124654, LOC100152206, LOC100152428, LOC100152536, LOC100152873, LOC100152878, LOC100152940, LOC100153093, LOC100153094, LOC100153205,
LOC100153240, LOC100153340, LOC100153366, LOC100153468, LOC100153598, LOC100153925, LOC100154042, LOC100154128, LOC100154179, LOC100154182, LOC100154323, LOC100154959, LOC100154979, LOC100155138, LOC100156062, LOC100156664, LOC100157018, LOC100157955, LOC100157987, LOC100158011, LOC100511937, LOC100512174, LOC100512210, LOC100512549, LOC100512926,
LOC100513259, LOC100513346, LOC100513362, LOC100513415, LOC100513517, LOC100513863, LOC100513868, LOC100514009, LOC100514282, LOC100514860, LOC100514909, LOC100515534, LOC100515551, LOC100515643, LOC100515837, LOC100516039, LOC100516084, LOC100516511, LOC100516631, LOC100517649, LOC100517771, LOC100518330, LOC100519177, LOC100519473, LOC100520329,
LOC100520401, LOC100520991, LOC100521140, LOC100521562, LOC100521825, LOC100521877, LOC100522130, LOC100522225, LOC100522263, LOC100522401, LOC100522569, LOC100522887, LOC100523079, LOC100523244, LOC100523624, LOC100523670, LOC100524144, LOC100524388, LOC100524431, LOC100524508, LOC100524737, LOC100525318, LOC100525350, LOC100620339, LOC100620521,
LOC100620532, LOC100621521, LOC100622424, LOC100622590, LOC100622780, LOC100623255, LOC100623999, LOC100624086, LOC100624131, LOC100624149, LOC100624226, LOC100624329, LOC100625810, LOC100626318, LOC100627167, LOC100737113, LOC100737265, LOC100737912, LOC100737988, LOC100738056, LOC100738412, LOC100738642, LOC100738739, LOC100739490, LOC102158693,
LOC102159861, LOC102161654, LOC102162486, LOC102164547, LOC102165849, LOC102166678, LOC102167001, LOC106504189, LOC106506400, LOC110255204, LOC110255217, LOC110255326, LOC110255374, LOC110256581, LOC110258087, LOC110258131, LOC110258323, LOC110258581, LOC110258620, LOC110258642, LOC110258722, LOC110259001, LOC110259080, LOC110259104, LOC110259162,
LOC110259265, LOC641352, LONP2, LONRF1, LONRF3, LOX, LOXL1, LOXL2, LOXL3, LOXL4, LPAR4, LPCAT1, LRATD1, LRATD2, LRCH2, LRCH3, LRFN3, LRIG1, LRIG2, LRIT1, LRP10, LRP11, LRP12, LRP2, LRP3,
LRP8, LRPPRC, LRR1, LRRC1, LRRC2, LRRC24, LRRC27, LRRC32, LRRC38, LRRC3C, LRRC4, LRRC40, LRRC41, LRRC43, LRRC45, LRRC57, LRRC73, LRRC75B, LRRC8A, LRRFIP2, LRRIQ4, LRRK1, LRRK2, LRRN2, LRRTM3,
LRSAM1, LRTM2, LRWD1, LSAMP, LSG1, LSM11, LSM14A, LSM2, LSM3, LSM6, LTA, LTBP2, LTBR, LTN1, LTV1, LUC7L, LUC7L3, LYN, LYPLA2, LYRM1, LYSMD4, LZIC, LZTFL1, LZTR1, LZTS1,
LZTS2, M6PR, MAB21L4, MACC1, MACO1, MACROH2A2, MAD2L1, MAD2L1BP, MAD2L2, MADD, MAFF, MAFK, MAGEB18, MAGEF1, MAGI1, MAGI2, MAGI3, MAGIX, MAGOHB, MAIP1, MAK16, MALT1, MAMDC4, MAML2, MAML3,
MAMLD1, MAN1A1, MAN1C1, MAN2A2, MANBA, MANEA, MANF, MAP1A, MAP2, MAP2K5, MAP2K6, MAP3K1, MAP3K12, MAP3K13, MAP3K14, MAP3K2, MAP3K21, MAP3K3, MAP3K6, MAP3K8, MAP6, MAP7D1, MAPDA, MAPK10, MAPK4,
MAPK8, MAPKAPK2, MAPKAPK5, MARCHF5, MARCHF6, MARCKS, MARK1, MARK4, MARVELD3, MAST2, MAST4, MASTL, MAT2B, MATN1, MATN2, MAU2, MAZ, MBD5, MBD6, MBIP, MBOAT7, MBP, MBTD1, MBTPS1, MBTPS2,
MC3R, MCAM, MCAT, MCCD1, MCEE, MCF2, MCFD2, MCHR1, MCM3, MCM3AP, MCM4, MCM8, MCMBP, MCRIP2, MCRS1, MCTP2, MCU, MCUR1, MDC1, MDFI, MDFIC, MDGA1, MDGA2, MDM4, MDN1,
ME1, ME2, ME3, MECOM, MECP2, MED1, MED10, MED12L, MED15, MED17, MED23, MED24, MED25, MED27, MED4, MED7, MED8, MED9, MEDAG, MEGF11, MEGF8, MEIS2, MEIS3, MEMO1, MEOX1,
MEOX2, MEPCE, MERTK, MESD, MESP1, MESP2, MET, METAP1, METAP1D, METRN, METRNL, METTL1, METTL16, METTL21A, METTL22, METTL24, METTL25, METTL25B, METTL2A, METTL3, METTL4, METTL6, METTL9, MEX3A, MFAP2,
MFAP3, MFGE8, MFN2, MFNG, MFSD11, MFSD8, MGAT2, MGAT3, MGAT5, MGAT5B, MGME1, MGMT, MGRN1, MGST3, MIA3, MIB2, MICAL1, MICALL1, MICALL2, MICU1, MICU3, MID1IP1, MID2, MIDEAS, MIEF1,
MIER1, MIGA1, MIGA2, MIIP, MIMS2, MINDY1, MINDY3, MINDY4, MINPP1, MIOS, MIPEP, MIR100, MIR105-1, MIR105-2, MIR107, MIR124A-2, MIR1285, MIR130B, MIR133B, MIR146B, MIR149, MIR181B-2, MIR182, MIR185, MIR187,
MIR192, MIR195, MIR196A-2, MIR205, MIR210, MIR214, MIR218-1, MIR23B, MIR27A, MIR30D, MIR323, MIR324, MIR326, MIR342, MIR34A, MIR383, MIR503, MIR504, MIR505, MIR652, MIR7-2, MIR874, MIR9-1, MIR935, MIR95,
MIR98, MIR99B, MIRLET7A-1, MIRLET7I, MIS18BP1, MITF, MKKS, MKRN1, MKRN2, MLH1, MLIP, MLLT11, MLLT3, MLST8, MLX, MMAB, MMD, MME, MMGT1, MMP11, MMP15, MMP19, MMP23, MMP24, MMP7,
MMRN1, MMS19, MMS22L, MMUT, MN1, MNAT1, MNDA, MNX1, MOB3C, MOB4, MOCS1, MOGAT2, MOK, MON1A, MON1B, MON2, MORC2, MORC3, MORN4, MOSPD2, MOSPD3, MOV10, MOXD1, MPDU1, MPDZ,
MPHOSPH8, MPHOSPH9, MPI, MPLKIP, MPP7, MPPE1, MPZL2, MR1, MRAS, MRC1, MRE11, MREG, MRM1, MRM3, MROH1, MROH6, MRPL1, MRPL10, MRPL12, MRPL13, MRPL14, MRPL18, MRPL19, MRPL2, MRPL20,
MRPL22, MRPL24, MRPL28, MRPL3, MRPL35, MRPL36, MRPL38, MRPL39, MRPL43, MRPL45, MRPL46, MRPL47, MRPL48, MRPL50, MRPL52, MRPL53, MRPS11, MRPS14, MRPS17, MRPS18A, MRPS18B, MRPS2, MRPS22, MRPS25, MRPS27,
MRPS30, MRPS31, MRPS34, MRPS35, MRPS5, MRPS6, MRPS7, MRRF, MRS2, MRTFA, MSANTD2, MSC, MSH4, MSI1, MSI2, MSL1, MSL2, MSRB1, MST1R, MSX1, MT1A, MTA3, MTARC1, MTCL1, MTCP1,
MTERF1, MTERF3, MTF1, MTF2, MTFP1, MTFR1, MTG1, MTHFD1, MTHFD2, MTHFR, MTHFSD, MTIF2, MTM1, MTMR1, MTMR10, MTMR11, MTMR14, MTMR2, MTMR4, MTMR7, MTMR9, MTO1, MTOR, MTPAP, MTREX,
MTRR, MTSS1, MTX1, MUSK, MVK, MVP, MX1, MXD4, MYB, MYBBP1A, MYBL1, MYBL2, MYBPC2, MYC, MYCBP2, MYCL, MYCN, MYCT1, MYEF2, MYF6, MYH14, MYH7B, MYLIP, MYLK2, MYLK4,
MYNN, MYO10, MYO16, MYO18B, MYO1B, MYO1D, MYO1E, MYO1G, MYO5A, MYO5B, MYO6, MYO9A, MYOC, MYOM2, MYPOP, MYRIP, MYSM1, MYT1L, N4BP1, N4BP2, N4BP3, NAA16, NAA30, NAA35, NAA38,
NAAA, NAALADL2, NAB2, NABP2, NACAD, NACC1, NAGA, NAGLU, NAGPA, NALF2, NAMPT, NANOS1, NAPA, NAPB, NAPG, NARS2, NASP, NAV3, NBEAL1, NBN, NCALD, NCAPD2, NCAPD3, NCAPG2, NCAPH,
NCBP1, NCBP2, NCBP3, NCF1, NCF4, NCKAP1L, NCKAP5L, NCKIPSD, NCL, NCLN, NCOA5, NCOA7, ND6, NDEL1, NDFIP1, NDOR1, NDP, NDRG2, NDST2, NDUFA1, NDUFA10, NDUFA3, NDUFA5, NDUFA6, NDUFAF1,
NDUFAF3, NDUFAF7, NDUFB11, NDUFB3, NDUFB4, NDUFS1, NDUFS5, NDUFS7, NEBL, NECAP2, NECTIN1, NECTIN2, NECTIN3, NEDD1, NEDD4, NEDD4L, NEDD8, NEDD9, NEFH, NEFL, NEFM, NEK1, NEK10, NEK4, NEK7,
NEK9, NELFA, NELFB, NEMF, NEMP2, NENF, NES, NEU1, NEURL1, NEURL1B, NEURL4, NEXN, NFASC, NFATC2, NFATC2IP, NFE2, NFKB1, NFKBIA, NFKBIE, NFKBIL1, NFKBIZ, NFRKB, NFX1, NFXL1, NFYB,
NFYC, NGB, NGEF, NGFR, NGLY1, NHEJ1, NHERF2, NHLH2, NHLRC2, NHS, NHSL2, NHSL3, NICOL1, NID2, NIF3L1, NIM1K, NIN, NIPAL3, NIPAL4, NIPBL, NIPSNAP1, NIT1, NIT2, NKAP, NKAPD1,
NKD1, NKG7, NKIRAS2, NKRF, NKX1-2, NKX2-1, NKX2-3, NKX2-4, NKX2-5, NKX2-8, NKX3-1, NKX6-1, NLE1, NLK, NLN, NLRC3, NLRC5, NLRP7, NMD3, NME2, NME3, NME6, NME7, NMNAT2, NMRAL1,
NMRK2, NMT2, NMUR1, NNAT, NOAZFP, NOB1, NOC3L, NOC4L, NOCT, NOL10, NOL11, NOL4L, NOL6, NOLC1, NONO, NOP10, NOPCHAP1, NOS2, NOTCH4, NOVA1, NOVA2, NOX4, NOX5, NOXA1, NPAS2,
NPAS3, NPAT, NPC1, NPEPL1, NPFF, NPL, NPLOC4, NPM3, NPR2, NPRL3, NPSR1, NPTX1, NPTXR, NPW, NQO2, NR1H2, NR1I2, NR2C1, NR2C2AP, NR2F1, NR3C1, NR4A1, NR5A1, NR5A2, NRARP,
NRBF2, NRDC, NRF1, NRG3, NRG4, NRIP1, NRIP2, NRIP3, NRL, NRROS, NRSN2, NRXN2, NSD1, NSD2, NSF, NSFL1C, NSL1, NSMCE4A, NSRP1, NSUN2, NSUN3, NSUN4, NT5DC1, NT5DC2, NT5E,
NT5M, NTAQ1, NTF3, NTF4, NTM, NTMT1, NTN4, NTN5, NTNG1, NTPCR, NTRK2, NTRK3, NUAK1, NUAK2, NUB1, NUBP1, NUBP2, NUCB1, NUDC, NUDCD1, NUDCD3, NUDT1, NUDT13, NUDT14, NUDT16,
NUDT17, NUDT19, NUDT2, NUDT21, NUDT5, NUMA1, NUP107, NUP133, NUP153, NUP155, NUP188, NUP205, NUP210, NUP35, NUP42, NUP50, NUP54, NUP62, NUP93, NUP98, NUS1, NUTF2, NXPE3, NXT1, NXT2,
OAF, OAS1, OAS2, OASL, OAT, OAZ2, OBI1, OBP2B, OCIAD2, OCRL, ODAD4, ODF2L, ODR4, OFD1, OGFOD2, OGFOD3, OGFRL1, OGG1, OGT, OIP5, OLFM1, OLFML1, OLFML2A, OLFML2B, OLFML3,
OLIG1, OMA1, ONECUT2, OPA1, OPHN1, OPRK1, OR10A4, OR10S1, OR10Z1, OR13G1, OR51E1, OR51E2, OR51F2, OR51G2, OR5C1, OR6V1, ORAI1, ORAI2, ORAI3, ORC1, ORC3, ORC4, ORC5, ORMDL1, ORMDL3,
OSBP2, OSBPL10, OSBPL1A, OSBPL3, OSBPL6, OSCAR, OSGEPL1, OSGIN2, OSMR, OSR2, OSTC, OSTF1, OTOS, OTUD4, OTUD7B, OTULIN, OTULINL, OVOL1, OXCT1, OXNAD1, OXSM, P2RX1, P2RX6, P2RX7, P2RY1,
P2RY12, P2RY14, P2RY4, P3H1, P3H2, P3H3, P3H4, P4HA2, P4HA3, PABIR2, PABPC1L, PABPN1L, PACS1, PACSIN1, PACSIN2, PADI1, PADI2, PAEP, PAF1, PAFAH1B3, PAFAH2, PAG1, PAK1IP1, PAK3, PAK6,
PALMD, PALS1, PAMR1, PAN2, PANK1, PANK2, PANK3, PANX2, PAOX, PAPLN, PAPOLG, PAPPA, PAPSS2, PAQR3, PAQR4, PAQR5, PAQR6, PAQR9, PARD3B, PARD6B, PARD6G, PARN, PARP11, PARP12, PARP14,
PARP3, PARP4, PARP8, PARS2, PARVB, PARVG, PATZ1, PAX1, PAX2, PAXBP1, PBK, PBX3, PBXIP1, PCBD1, PCCA, PCDH1, PCDH15, PCDH17, PCDH19, PCDH7, PCDH9, PCED1A, PCF11, PCGF1, PCGF3,
PCGF5, PCGF6, PCID2, PCIF1, PCLAF, PCM1, PCMT1, PCNP, PCNX1, PCNX4, PCP4L1, PCSK2, PCSK4, PCSK5, PCSK7, PCSK9, PCYOX1L, PDAP1, PDCD11, PDCD1LG2, PDCD4, PDCD7, PDCL, PDE10A, PDE12,
PDE1A, PDE1B, PDE1C, PDE3A, PDE4B, PDE7B, PDE9A, PDGFA, PDGFC, PDGFD, PDIA2, PDIA5, PDIK1L, PDK1, PDK2, PDK4, PDLIM2, PDLIM5, PDP2, PDPK1, PDPN, PDPR, PDS5B, PDSS1, PDSS2,
PDXK, PDYN, PDZD11, PDZRN3, PDZRN4, PEAR1, PECR, PEF1, PEG3, PELI2, PELO, PELP1, PENK, PER1, PERM1, PEX1, PEX11A, PEX13, PEX14, PEX5, PEX6, PFAS, PFDN2, PFDN5, PFDN6,
PFKFB1, PFKFB2, PFKFB3, PFKFB4, PFKL, PFKM, PGAM5, PGAP1, PGAP3, PGAP6, PGD, PGLYRP1, PGLYRP2, PGLYRP4, PGM2L1, PGM3, PGRMC1, PGS1, PHACTR2, PHACTR3, PHB1, PHB2, PHC1, PHC3, PHETA1,
PHETA2, PHF1, PHF10, PHF12, PHF14, PHF19, PHF2, PHF23, PHF7, PHF8, PHGDH, PHKA1, PHKB, PHLDA2, PHLPP1, PHLPP2, PHYHD1, PHYHIP, PHYHIPL, PHYKPL, PI4KB, PIANP, PIAS3, PIAS4, PICK1,
PIEZO2, PIF1, PIGA, PIGN, PIGO, PIGQ, PIGV, PIGZ, PIH1D1, PIK3AP1, PIK3C2B, PIK3IP1, PIK3R5, PIKFYVE, PIMREG, PIN1, PINX1, PIP4K2A, PIP4K2B, PIP4K2C, PIP4P1, PIP4P2, PIP5KL1, PIR, PISD,
PITPNM2, PITPNM3, PITRM1, PITX2, PITX3, PJA1, PKD1, PKD2, PKD2L1, PKDCC, PKLR, PKNOX2, PKP1, PKP4, PLA1A, PLA2G1B, PLA2G2C, PLA2G4E, PLA2G7, PLA2R1, PLAA, PLAAT3, PLAG1, PLAGL1, PLAT,
PLAU, PLAUR, PLB1, PLBD2, PLCB1, PLCD1, PLCD3, PLCD4, PLCE1, PLCG1, PLCH1, PLCH2, PLCL1, PLD2, PLD4, PLEC, PLEK2, PLEKHA1, PLEKHA2, PLEKHA6, PLEKHA8, PLEKHG2, PLEKHG3, PLEKHG5, PLEKHG6,
PLEKHH2, PLEKHM1, PLEKHM2, PLEKHM3, PLEKHO1, PLGRKT, PLIN1, PLIN2, PLIN3, PLIN4, PLK1, PLK2, PLK3, PLK4, PLOD1, PLOD3, PLP1, PLPP2, PLPP4, PLPP5, PLPP6, PLPP7, PLSCR4, PLXNA4, PLXNB1,
PLXNB3, PLXNC1, PLXND1, PM20D1, PM20D2, PMEPA1, PMM1, PMPCB, PMS2, PNCK, PNO1, PNOC, PNP, PNPLA1, PNPLA2, PNPLA4, PNPLA8, PNPO, POC1B, PODN, PODXL, POF1B, POFUT1, POFUT2, POGK,
POGLUT1, POGLUT3, POGZ, POLB, POLD1, POLD2, POLD3, POLDIP2, POLE, POLE3, POLG, POLI, POLL, POLR1A, POLR1B, POLR1D, POLR1E, POLR1F, POLR1H, POLR2H, POLR2I, POLR2J, POLR3A, POLR3B, POLR3C,
POLR3D, POLR3E, POLR3F, POLR3GL, POM121C, POMT1, POMT2, POP4, POP5, POT1, POU2AF1, POU3F4, POU6F1, POU6F2, PPARA, PPAT, PPEF1, PPFIBP2, PPHLN1, PPID, PPIG, PPIH, PPIL1, PPIL4, PPIP5K1,
PPM1F, PPM1G, PPM1J, PPM1L, PPM1M, PPME1, PPP1R10, PPP1R12C, PPP1R13L, PPP1R14A, PPP1R15B, PPP1R16B, PPP1R26, PPP1R35, PPP1R3A, PPP1R3B, PPP1R3D, PPP1R3G, PPP1R8, PPP1R9A, PPP1R9B, PPP2R2C, PPP2R3A, PPP2R5A, PPP2R5B,
PPP2R5C, PPP2R5D, PPP3R1, PPP4R3A, PPP5C, PPP6R1, PPP6R2, PPP6R3, PPTC7, PPWD1, PRADC1, PRAP1, PRCC, PRDM10, PRDM12, PRDM15, PRDM6, PRDX4, PREPL, PRF1, PRICKLE2, PRICKLE3, PRIM1, PRIM2, PRKAA1,
PRKAA2, PRKAB1, PRKAG2, PRKAG3, PRKAR1B, PRKAR2B, PRKCE, PRKCG, PRKCQ, PRKCZ, PRKD2, PRKG1, PRKN, PRKRA, PRLR, PRM1, PRM2, PRMT1, PRMT7, PRND, PROCR, PROK1, PROM2, PROX1, PRPF3,
PRPF31, PRPF39, PRPF4, PRPF6, PRPH, PRPS1, PRPS2, PRPSAP1, PRR14L, PRR15, PRR19, PRR30, PRR35, PRRC1, PRRC2B, PRRG2, PRRT2, PRSS16, PRSS22, PRSS23, PRSS36, PRSS53, PRSS55, PRSS56, PRTFDC1,
PRXL2B, PRXL2C, PSD, PSEN1, PSEN2, PSIP1, PSKH1, PSMA3, PSMA5, PSMB3, PSMB7, PSMC2, PSMC6, PSMD11, PSMD12, PSMD14, PSMD3, PSMD6, PSMD9, PSME2, PSME4, PSMG4, PTAR1, PTBP2, PTCD2,
PTCD3, PTCH1, PTCRA, PTGER3, PTGES3, PTGFR, PTGFRN, PTGR1, PTH1R, PTH2, PTK2B, PTK7, PTN, PTOV1, PTPA, PTPN1, PTPN18, PTPN21, PTPN23, PTPN3, PTPN4, PTPN7, PTPN9, PTPRB, PTPRC,
PTPRD, PTPRE, PTPRG, PTPRJ, PTPRK, PTPRU, PTPRZ1, PTRH1, PTRH2, PTTG1, PUM3, PUS1, PUS10, PUS3, PUS7, PVRIG, PWP1, PWP2, PWWP3A, PWWP3B, PXDC1, PXDN, PYGB, PYM1, PYROXD1,
PYROXD2, QPCT, QPCTL, QPRT, QRFP, QRFPR, QRSL1, QTMAN, R3HCC1L, R3HDM1, RAB11FIP1, RAB11FIP3, RAB11FIP4, RAB11FIP5, RAB13, RAB15, RAB19, RAB26, RAB27A, RAB29, RAB31, RAB34, RAB35, RAB36, RAB3B,
RAB3GAP1, RAB3GAP2, RAB4A, RAB4B, RAB7B, RAB8B, RABAC1, RABGAP1L, RABGEF1, RABGGTA, RABIF, RABL6, RAC2, RACGAP1, RAD18, RAD21, RAD51AP1, RAD54B, RADIL, RAF1, RAG1, RAI14, RAI2, RALA, RALGDS,
RALGPS1, RALGPS2, RANBP3, RANBP6, RANGRF, RAP1GAP, RAP1GAP2, RAP1GDS1, RAP2C, RAPGEF2, RAPGEF4, RAPGEF5, RAPGEFL1, RARA, RARG, RARS1, RARS2, RASA2, RASA3, RASAL2, RASGEF1A, RASGEF1B, RASGRP3, RASIP1, RASL10A,
RASL11B, RASL12, RASSF1, RASSF10, RASSF4, RASSF5, RASSF8, RBAK, RBBP5, RBBP6, RBBP9, RBFOX1, RBFOX2, RBKS, RBL1, RBM10, RBM15, RBM15B, RBM17, RBM18, RBM19, RBM22, RBM23, RBM24, RBM26,
RBM42, RBM48, RBM5, RBM7, RBP1, RBPMS, RBSN, RCBTB1, RCBTB2, RCC1L, RCCD1, RCHY1, RCL1, RCN2, RCOR3, RDH11, RDH12, RDH14, RDH5, RECK, RECQL5, REEP1, REEP4, REEP6, REL,
RELCH, RELL1, RELN, RELT, REM1, RENBP, REPIN1, REPS2, RERE, RERG, REST, RET, RETREG1, RETREG2, RETSAT, REV1, REXO1, REXO5, RFC1, RFC2, RFC3, RFC4, RFC5, RFFL, RFK,
RFLNA, RFLNB, RFTN1, RFWD3, RFX1, RFX3, RFX5, RFXANK, RGL2, RGP1, RGR, RGS10, RGS12, RGS16, RGS4, RGS6, RHBDD1, RHBDD3, RHBDF1, RHBDF2, RHCE, RHEB, RHNO1, RHOA, RHOBTB1,
RHOBTB3, RHOD, RHOH, RHOT1, RHOU, RHOV, RHPN2, RIC1, RIC3, RIC8B, RICTOR, RIDA, RIF1, RIGI, RILP, RILPL2, RIMBP2, RIMKLA, RIMKLB, RIMS1, RIN3, RINL, RINT1, RIPK1, RIPK2,
RIPK3, RIPK4, RIPOR1, RIPOR2, RIT1, RITA1, RLF, RLIM, RMC1, RMDN1, RMI2, RMP64, RNASE1, RNASEH1, RNASEH2B, RNASEK, RNF103, RNF111, RNF114, RNF115, RNF121, RNF122, RNF123, RNF125, RNF135,
RNF139, RNF141, RNF144A, RNF144B, RNF145, RNF149, RNF151, RNF152, RNF157, RNF167, RNF170, RNF182, RNF19A, RNF2, RNF20, RNF217, RNF222, RNF223, RNF224, RNF26, RNF40, RNF44, RNF5, RNF7, RNFT2,
RNGTT, RNLS, RNPEPL1, ROBO1, ROBO4, ROGDI, ROPN1L, ROR1, ROR2, RP1L1, RPA1, RPA3, RPAP1, RPAP3, RPE, RPF2, RPIA, RPL10L, RPL17-C18orf32, RPL21, RPL22, RPL22L1, RPL26L1, RPL27, RPL27A,
RPL3, RPL35, RPL38, RPL39, RPP25L, RPP30, RPP38, RPRD1A, RPRD1B, RPRML, RPS11, RPS15, RPS19, RPS23, RPS25, RPS27A, RPS27L, RPS6KA1, RPS6KA2, RPS6KA5, RPS6KB1, RPS6KC1, RPTOR, RPUSD1, RPUSD3,
RRAGC, RRM2, RRM2B, RRN3, RRP15, RRP1B, RRP9, RRS1, RSL1D1, RSPH14, RSPO3, RSPRY1, RSRC1, RSRC2, RTCA, RTF2, RTL1, RTN4IP1, RTN4RL1, RTRAF, RTTN, RUFY2, RUFY3, RUFY4, RUNX1

Term: esophagus
A muscular tube that in humans is about nine inches (23 centimeters) long and passes from the pharynx down the neck between the trachea and the spinal column and behind the left bronchus where it pierces the diaphragm slightly to the left of the middle line and joins the cardiac end of the stomach.
Identifier: BTO:0000959
Parent terms: part of alimentary canal
